Organism: Homo sapiens
Source: ChEA3, ARCHS4 co-expression library
Content: the 300 genes whose expression follows the factor's most closely across public RNA-seq samples

Co-expressed genes (300):
NCR2, HJV, TCEA3, PYGM, MYOZ1, PFKFB1, LINGO4, ANKRD23, MYLK2, KLHL38, MYBPC2, TMOD4, ASB2, PERM1, CACNA1S, CASQ1, MYOT, ADSS1, ENO3, ASB10, CKM, ITIH1, DHRS7C, PGAM2, RPL3L,
AMPD1, UCP3, FBP2, COX6A2, TNNI2, DUSP13B, TCAP, SYPL2, TRIM54, SMTNL1, FXYD1, COQ8A, ATP2A1, ITIH4, MYH2, TNNT3, FITM1, SMTNL2, SCN4A, STAC3, SMCO1, AGXT, MAT1A, SLN, TXLNB,
PLG, MB, SLC22A7, MYBPC1, RYR1, ACTA1, NRAP, FTCD, MYADML2, CACNG1, ABCG8, MYF6, CYP4A11, PPP1R3A, PRKAG3, APOBEC2, TMEM38A, DUSP29, OBSCN, C8B, CYP4A22, TNNC2, EPHX1, MYPN, LRRC30,
DPYS, FYCO1, GPT, AFM, TNNT1, SLC2A2, MTND4P20, C8A, ACTN3, F12, SRL, CKMT2, NT5C1A, PGM1, CYP2D6, ADH1C, CYP2E1, HPN, LMOD2, FHL3, PROC, ADH6, C3P1, CMYA5, KLHL41,
ECHDC2, KLHL40, SLC25A47, MYL1, HRG, SEMA6C, HAO1, SGCA, CFHR2, F11, F13B, MYOM1, F9, KRT86, MYH1, PPP1R3C, TNNC1, CYP4F2, F7, LRRC39, LRRC14B, SERPINC1, FMO3, JPH1, MYO18B,
GYS2, CFHR1, LDB3, G6PC1, LDHD, FBXO40, TRIM63, ADH4, GCGR, SLC28A1, PDLIM3, CYP2C9, CLCN1, VGLL2, HSD17B6, A1BG, CYP2A6, PON1, PGLYRP2, JPH2, SLCO1B1, CACNG6, ADH1A, MYOZ3, NEB,
TMPRSS6, ALPK3, CLIC5, SERPINA4, FETUB, PAH, C6, MYOM2, GAMT, ACTN2, INHBC, CYP2C8, UROC1, DCAF6, MYOM3, NR1I2, C4BPA, HAO2, SH2D1B, C8G, MLXIPL, HGFAC, ACSM2B, GJB1, SMPX,
KBTBD13, CFHR3, SERPINF2, BHMT, XIRP2, PCK1, IL2RB, KLHL31, TACC2, KNG1, MYL11, AZGP1P1, MSS51, ABRA, ANKRD2, ACSM2A, AKR1C4, BAAT, LRRC2, GPD1L, HPX, COX7A1, PLPP7, PHYH, GSTA1,
BHMT2, ANG, LRRC20, OTC, ANGPTL3, APOH, MBL2, KCNJ12, CPB2, ALDH1L1, SYNPO, SLC38A3, TMEM52, MYH7, STYXL2, UNC45B, RBM24, SPEG, CALML6, MUSTN1, ITIH3, SMYD1, AOX1, CORO6, TRDN,
USP13, KLKB1, AGL, APOA5, PRODH2, HNF4A, SVIL, SH3BGR, STBD1, PEBP4, CFH, SLC38A4, PPP1R3B, F2, ALB, ACADS, MTARC2, SRD5A2, C9, TTN, APCS, CSRP3, ACSM5, MYL3, DUSP26,
PACSIN3, MYO18A, CYP8B1, ACADSB, APOC4, IGFALS, CAPN3, SGCG, KLRB1, SERPINA10, ENTPD5, ORM2, ALDH4A1, MASP2, FMO5, PPP1R1A, SLC22A1, CYP2C19, CYP2B6, ABCB11, ADPRHL1, GLYATL1, MST1, TDO2, EHHADH,
CYP2J2, KHK, GLYAT, ARG1, HMGCS2, TMT1A, SERPINA11, TAT, ART1, PDE4DIP, ASPG, SLC22A10, HSD17B13, MYL2, PTP4A3, SEC16B, HPD, CYP2C18, A1CF, DES, DCAF11, ABCG5, AZGP1, PROZ, FHL1

Transcription factor: RORC (RAR related orphan receptor C)
